positive regulation of macromolecule biosynthetic process
Homo sapiens, Harmonizome dataset GO Biological Process Annotations 2023

Any process that increases the rate, frequency or extent of the chemical reactions and pathways resulting in the formation of a macromolecule, any molecule of high relative molecular mass, the structure of which essentially comprises the multiple repetition of units derived, actually or conceptually, from molecules of low relative molecular mass. (Gene Ontology, GO_0010557)

Link: http://amigo.geneontology.org/amigo/term/GO_0010557
Set type: biological process
Association: gene-biological process associations from curated gene annotations
Measurement: association by literature curation

Genes (123):
- ABCB10 (ATP binding cassette subfamily B member 10)
- AGO2 (argonaute RISC catalytic component 2)
- AKR1B1 (aldo-keto reductase family 1 member B)
- AKT1 (AKT serine/threonine kinase 1)
- AKT2 (AKT serine/threonine kinase 2)
- AZU1 (azurocidin 1)
- BCL3 (BCL3 transcription coactivator)
- CCL19 (C-C motif chemokine ligand 19)
- CCL2 (C-C motif chemokine ligand 2)
- CCL21 (C-C motif chemokine ligand 21)
- CD28 (CD28 molecule)
- CIITA (class II major histocompatibility complex transactivator)
- CIRBP (cold inducible RNA binding protein)
- CPEB3 (cytoplasmic polyadenylation element binding protein 3)
- DDX3X (DEAD-box helicase 3 X-linked)
- DYRK2 (dual specificity tyrosine phosphorylation regulated kinase 2)
- EEF2 (eukaryotic translation elongation factor 2)
- EGF (epidermal growth factor)
- EIF3C (eukaryotic translation initiation factor 3 subunit C)
- EIF3D (eukaryotic translation initiation factor 3 subunit D)
- EIF3E (eukaryotic translation initiation factor 3 subunit E)
- EIF4A3 (eukaryotic translation initiation factor 4A3)
- EIF4G3 (eukaryotic translation initiation factor 4 gamma 3)
- EIF6 (eukaryotic translation initiation factor 6)
- ELAVL1 (ELAV like RNA binding protein 1)
- EPM2AIP1 (EPM2A interacting protein 1)
- ERBB2 (erb-b2 receptor tyrosine kinase 2)
- FCER2 (Fc epsilon receptor II)
- FGF2 (fibroblast growth factor 2)
- FGFR4 (fibroblast growth factor receptor 4)
- FMR1 (fragile X messenger ribonucleoprotein 1)
- FXR1 (FMR1 autosomal homolog 1)
- FXR2 (FMR1 autosomal homolog 2)
- GCK (glucokinase)
- GUF1 (GTP binding elongation factor GUF1)
- HGF (hepatocyte growth factor)
- HNRNPD (heterogeneous nuclear ribonucleoprotein D)
- HSPH1 (heat shock protein family H (Hsp110) member 1)
- IFNG (interferon gamma)
- IFNL1 (interferon lambda 1)
- IGF1 (insulin like growth factor 1)
- IGF2 (insulin like growth factor 2)
- IL1B (interleukin 1 beta)
- IL33 (interleukin 33)
- IL4 (interleukin 4)
- IL6 (interleukin 6)
- INS (insulin)
- INSR (insulin receptor)
- IRS1 (insulin receptor substrate 1)
- IRS2 (insulin receptor substrate 2)
- JAK2 (Janus kinase 2)
- KDR (kinase insert domain receptor)
- KLF4 (KLF transcription factor 4)
- LARP1 (La ribonucleoprotein 1, translational regulator)
- LARP1B (La ribonucleoprotein 1B)
- LARP4 (La ribonucleoprotein 4)
- LARP4B (La ribonucleoprotein 4B)
- LARP6 (La ribonucleoprotein 6, translational regulator)
- LDB1 (LIM domain binding 1)
- METTL14 (methyltransferase 14, N6-adenosine-methyltransferase non-catalytic subunit)
- METTL3 (methyltransferase 3, N6-adenosine-methyltransferase complex catalytic subunit)
- METTL5 (methyltransferase 5, N6-adenosine)
- MTOR (mechanistic target of rapamycin kinase)
- MTPN (myotrophin)
- NAMPT (nicotinamide phosphoribosyltransferase)
- NAT10 (N-acetyltransferase 10)
- NFKB1 (nuclear factor kappa B subunit 1)
- NIBAN1 (niban apoptosis regulator 1)
- NLRC5 (NLR family CARD domain containing 5)
- NLRP12 (NLR family pyrin domain containing 12)
- NMD3 (NMD3 ribosome export adaptor)
- NOD2 (nucleotide binding oligomerization domain containing 2)
- NOX1 (NADPH oxidase 1)
- NPM1 (nucleophosmin 1)
- NSUN5 (NOP2/Sun RNA methyltransferase 5)
- OGT (O-linked N-acetylglucosamine (GlcNAc) transferase)
- PASK (PAS domain containing serine/threonine kinase)
- PCIF1 (phosphorylated CTD interacting factor 1)
- PDGFB (platelet derived growth factor subunit B)
- PDGFRB (platelet derived growth factor receptor beta)
- PIWIL2 (piwi like RNA-mediated gene silencing 2)
- PLD1 (phospholipase D1)
- PLXNB2 (plexin B2)
- POLDIP3 (DNA polymerase delta interacting protein 3)
- PPP1R3E (protein phosphatase 1 regulatory subunit 3E)
- PRKD2 (protein kinase D2)
- PRKDC (protein kinase, DNA-activated, catalytic subunit)
- PRMT1 (protein arginine methyltransferase 1)
- PRR16 (proline rich 16)
- PTH (parathyroid hormone)
- PYM1 (PYM1 exon junction complex associated factor)
- RBM3 (RNA binding motif protein 3)
- RFX5 (regulatory factor X5)
- RFXANK (regulatory factor X associated ankyrin containing protein)
- RFXAP (regulatory factor X associated protein)
- RGCC (regulator of cell cycle)
- RPL26 (ribosomal protein L26)
- RPL5 (ribosomal protein L5)
- RPS27L (ribosomal protein S27 like)
- RPS4X (ribosomal protein S4 X-linked)
- RPS6KB1 (ribosomal protein S6 kinase B1)
- SAMD4A (sterile alpha motif domain containing 4A)
- SIRT1 (sirtuin 1)
- SLC25A37 (solute carrier family 25 member 37)
- SLC6A9 (solute carrier family 6 member 9)
- SMOC2 (SPARC related modular calcium binding 2)
- SORBS1 (sorbin and SH3 domain containing 1)
- SOX4 (SRY-box transcription factor 4)
- SSB (small RNA binding exonuclease protection factor La)
- TENT5B (terminal nucleotidyltransferase 5B)
- TGFB2 (transforming growth factor beta 2)
- THBS1 (thrombospondin 1)
- TLR2 (toll like receptor 2)
- TLR4 (toll like receptor 4)
- TLR9 (toll like receptor 9)
- TMEM106A (transmembrane protein 106A)
- UPF3A (UPF3A regulator of nonsense mediated mRNA decay)
- UPF3B (UPF3B regulator of nonsense mediated mRNA decay)
- VIM (vimentin)
- XBP1 (X-box binding protein 1)
- YTHDF1 (YTH N6-methyladenosine RNA binding protein F1)
- YTHDF3 (YTH N6-methyladenosine RNA binding protein F3)
- ZCCHC4 (zinc finger CCHC-type containing 4)
